Cell type: Mucous acinar cell, Salivary gland
Species: Homo sapiens
Database: CellMarker 2.0
Cell Ontology: CL:0002623
Papers: Cell surface markers CD44 and CD166 localized specific populations of salivary acinar cells. Oral diseases 2011 (PMID 21973167)
Tissue: Salivary gland
Condition: normal

Marker genes (1):
- ALCAM (activated leukocyte cell adhesion molecule): reported as CD166; experiment (PMID 21973167)
